Set: U2-type spliceosomal complex (GO:0005684)
Species: Caenorhabditis elegans
Database: WormEnrichr library GO Cellular Component 2018
Set type: genes annotated to a Gene Ontology cellular component

Genes (26):
bud-13, F40F8.11, let-858, lsm-7, luc-7L, luc-7L3, prp-18, prp-19, prp-21, prp-39, prp-40, rbm-22, repo-1, rnf-113, rnp-7, sftb-1, sftb-2, sftb-6, snr-1, snr-2, snr-3, snr-7, snrp-3, stip-1, uaf-1,
Y119D3B.12
